# congenital fibrosis of the extraocular muscles 3A

Organism: Homo sapiens
Source: Rat Genome Database disease ontology annotations
Evidence codes: EXP inferred from experiment; IAGP association of genotype and phenotype

A congenital fibrosis of the extraocular muscles that is characterized by a variable phenotype where individuals may not have bilateral involvement, may be able to raise the eyes above midline, or may not have blepharoptosis and that has material basis in heterozygous mutation in the TUBB3 gene on chromosome 16q24.

Genes annotated directly (2):
- TUBB (tubulin beta class I): IAGP from ClinVar PMID:25741868
- TUBB3 (tubulin beta 3 class III): EXP from CTD; IAGP from ClinVar; IAGP from OMIM; 6 more

Identifier: DOID:0081017
Synonyms: CFEOM3A; congenital fibrosis of extraocular muscles 3A, with or without extraocular involvement; FEOM3 LOCUS
Parent terms: is a autosomal dominant disease; is a congenital fibrosis of the extraocular muscles; is a Hereditary Eye Diseases
